Glutamate decarboxylase 2 (GAD2)
Therapeutic Target Database, clinical trial target

Gene: GAD2
Synonyms: Glutamate decarboxylase 65 kDa isoform; GAD65; GAD2; 65 kDa glutamic acid decarboxylase
Class: Carbon-carbon lyase
EC number: EC 4.1.1.15
Function: Catalyzes the production of GABA.

Drugs by highest clinical status
Phase 3: Diamyd (immunomodulator)
Investigative: s-allylglycine (inhibitor)
